Disease: Multiple Exostoses Type I
Species: Rattus norvegicus
Database: Rat Genome Database disease ontology annotations
Description: Multiple hereditary exostoses (EXT) is an autosomal dominant disorder characterized by multiple projections of bone capped by cartilage, most numerous in the metaphyses of long bones, but also occurring on the diaphyses of long bones. Flat bones, vertebrae, and the ribs may also be affected, but the skull is usually not involved. Deformity of the legs, forearms (resembling Madelung deformity), and hands is frequent. Multiple exostoses type I (EXT1) is caused by heterozygous mutation in the gene encoding exostosin-1 (EXT1) on chromosome 8q24. (OMIM)
Identifier: DOID:9003050
Synonyms: EXOSTOSES, MULTIPLE, TYPE 1; EXT; EXT1; hereditary multiple exostoses 1
Parent terms: is a hereditary multiple exostoses
Evidence codes: ISO sequence orthology

Genes annotated directly (2):
- Ext2 (exostosin glycosyltransferase 2): ISO from ClinVar PMID:25741868
- Ext1 (exostosin glycosyltransferase 1): ISO from OMIM; ISO from ClinVar PMID:10639137
